Disease: Parkinson's disease 8
Species: Caenorhabditis elegans
Database: Alliance of Genome Resources disease annotations
Description: A late onset Parkinson's disease that has material basis in heterozygous mutation in the LRRK2 gene, which encodes leucine rich repeat kinase 2 (dardarin), on chromosome 12q12.
Identifier: DOID:0060371
Synonyms: autosomal dominant Parkinson's disease 8; autosomal dominant Parkinson disease 8; LRRK2-RELATED CONDITION; PARK8; Parkinson disease 8
Parent terms: is a autosomal dominant disease; is a late onset Parkinson's disease
Evidence codes: IEA electronic annotation

Associated genes (1):
- lrk-1 (Leucine-rich repeat serine/threonine-protein kinase 1): implicated via orthology, IEA based on Lrrk (Dme)
